Set: common variable immunodeficiency
Species: Homo sapiens
Database: Harmonizome dataset GWASdb SNP-Disease Associations
Description: A hypogammaglobulinemia that is results in insufficient production of antibodies needed to respond to exposure of pathogens and is characterized by low Ig levels with phenotypically normal B cells that can proliferate but do not develop into Ig-producing cells. Patients with common variable immunodeficiency have marked reduction in serum levels of both immunoglobulin G (IgG) and immunoglobulin A (IgA); about half of these patients also have reduced immunoglobulin M (IgM). (Human Disease Ontology, DOID_12177)
Link: http://jjwanglab.org/gwasdb/gwasdb2/gwasdb2/go_trait/DOID:12177
Set type: disease
Association: gene-disease associations by manual GWAS curation
Measurement: genetic association by data aggregation from genome-wide association and other genetic association studies

Genes (61):
CDK14, HAVCR1, FGF14, MAN1C1, SNX31, CACNA1C, SRPX, LAMB4, B4GALT1, PNPLA6, TRPM3, ITGA11, CRACR2A, MICAL2, CTNND2, SHC4, ANGPT2, ABCG1, GLIS3, AGBL1, PRPH2, DMD, CSMD2, RBFOX1, AKIRIN2,
SRBD1, CDH23, HK2, MACROD2, ZNF664-RFLNA, LETMD1, RBM42, PPFIA2, MMP27, ST6GAL1, ZFHX3, KLHL38, SLC13A3, GRM7, LRP4, PTPRZ1, CNTN4, CARMIL1, HMGCLL1, TTC39B, MYT1L, SLIT2, CHL1, PRDM11, DEPTOR,
INPP4B, ZBTB20, SPRED2, ADARB2, GRIK4, DNAH14, TIAM1, ATP8A1, PLG, WWOX, UBQLNL
